# nuclear body

Organism: Drosophila melanogaster
Source: Gene Ontology annotations
Aspect: cellular component
Evidence codes: IBA biological aspect of ancestor; IDA direct assay; IEA electronic annotation; ISS sequence or structural similarity

Membraneless organelle present in the nucleoplasm and usually visible by confocal microscopy.

Genes annotated directly (11):
- bru1 (bruno 1): located in, IDA PMID:25246617
- CG10948 (uncharacterized protein): is active in, IDA PMID:41002027
- CG12605 (uncharacterized protein): located in, ISS
- DIP1 (DISCO Interacting Protein 1): is active in, IDA PMID:28970471
- Dlip3 (Dorsal interacting protein 3): located in, IDA PMID:18761008
- dock (dreadlocks): located in, IDA PMID:23562806
- eIF4E1 (eukaryotic translation initiation factor 4E1): located in, IDA PMID:11500381; IEA
- RYBP (Ring and YY1 Binding Protein): located in, IDA PMID:18562658
- ssp (sunspot): is active in, IBA | located in, IDA PMID:20430750
- tbrd-1 (testis-specifically expressed bromodomain containing protein-1): located in, IDA PMID:25251222
- tbrd-2 (testis-specifically expressed bromodomain containing protein-2): located in, IDA PMID:25251222

Genes annotated directly: located in, IEA (4):
- coil (coilin)
- Parg (Poly(ADP-ribose) glycohydrolase)
- Parp1 (Poly-(ADP-ribose) polymerase 1)
- TP53INP (Tumor protein p53 inducible nuclear protein)

Genes annotated directly: is active in, IBA (9):
- Ars2 (Arsenic resistance protein 2)
- CG10151 (uncharacterized protein)
- CG11560 (uncharacterized protein)
- CG14005 (uncharacterized protein)
- CG14252 (uncharacterized protein)
- CG18766 (uncharacterized protein)
- CG7239 (uncharacterized protein)
- Lsm10 (Lsm10)
- vers (versatile)

Further genes annotated to more specific terms (106):
Srp54k scaRNA:MeU2-C41 Hrb87F msk scaRNA:PsiU1-6 CG31211 CG10909 Prp6 FLASH crm CG4452 Hel25E Sym CG14230 scaRNA:PsiU5-44 HnRNP-K nbs Gem3 maca elav Rbp1 Prp5 Lsm11 Rbp1-like SF2
mod CG18428 scaRNA:MeU1b-A234 WDR79 mus302 nsr scaRNA:MeU2-48 snRNA:U2:14B SmB CG6700 lark snRNA:U2:34ABa Clamp snRNA:U7 sqd su(w[a]) mam scaRNA:MeU5-C46 ncm crn CG34125 rig wge CG11839 Prp40
CG4021 sug Snup Arglu1 snRNA:U2:38ABa tra scaRNA:MeU2-G25 CG3927 srl net Smu1 snRNA:U2:34ABc scaRNA:MeU2-C28 B52 Tgs1 FRG1 rump lok Slu7 U2af50 scaRNA:MeU4-A65 x16 snRNA:U2:34ABb Prp18 Myc
CG17266 Spf30 ZAP3 Smn Rsf1 lncRNA:Hsromega Zpr1 Spt6 Rbfox1 snRNA:U2:38ABb snRNP-U1-70K Sf3a1 scaRNA:MeU5-G38 scaRNA:PsiU6-40 Ns3 thoc7 Tdrd3 LS2 Cdc5 scaRNA:PsiU2-38.40.42 btz Sf3b1 qkr58E-3 SC35 NiPp1
mxc mute scaRNA:PsiU2-55 Fib scaRNA:MeU5-U42 scaRNA:PsiU2-35.45

Identifier: GO:0016604
Parent terms: is a intracellular membraneless organelle; part of nucleoplasm
Child terms with annotated genes: PML body (2); Gemini of Cajal bodies (3); nuclear ribonucleoprotein granule (106)
